ZNF70 (zinc finger protein 70)
Homo sapiens, ChEA3 tissue library, urinary

Content: genes co-expressed with the factor in samples of this tissue

Co-expressed genes (300):
TLCD2, ZBTB8B, ZBTB25, TSLIG3C, ZNF382, HINFP, TRIM72, CA5A, MORN3, ZBTB8A, TAF8, BEND2, FAM221A, STKLD1, ADGRD2, P2RX5-TAX1BP3, ZNF445, CHST12, ZNF766, ZNF674, C5AR2, TRIM73, RP11-286N22.8, SLC5A5, FCAR,
RAD51D, CRX, GFI1B, GPR12, AP006285.1, AP006285.2, TRAPPC2, BCAS4, WDR31, TCEANC2, FAM227A, IZUMO2, PTGES3L, GTF2IP11, ZNF829, ZNF557, TMEM192, RP11-570L14.1, PSPN, RPS6P20, PRR27, ZNF383, DNAJC5B, C1orf167, ZNF556,
ZNF713, MPIG6B, FLJ42102, AP1M1, CTRC, HMGB1P8, GABPB2, HAMP, SCAND2P, AC111200.2, GMEB1, MTO1, MTPAP, RPS6KA5, OPRD1, AGO3, IL40, SLC19A4P, AMD1P4, RP11-77H9.1, METTL2B, ZDHHC24, DAND5, DNAAF1, LINC02210,
ZNF793, ASB18, CA6, RP11-270M14.1, DZANK1, OPA3, EIF3EP2, STMND1, BRDT, SLC35E3, RP11-1016B18.1, SPRYD4, TCEANC, PMCHL1, HEMK1, RP13-130D24.1, AACS, AC105339.1, TERB1, MTND2P12, ZNF483, TRPC5, GEMIN6, PAAF1, MRPS17P1,
RPP14, NOL9, CSF2RA, CFAP97D1, GOSR1, SPATA21, NKAP, XPNPEP3, RP5-859M6.1, RP11-586D19.1, MS4A10, ZNF716, AP4S1, PRAM1, ST3GAL2, METTL21A, ZNF891, LRRD1, MTND4P30, MPLKIP, IRGQ, TBC1D27P, AL360294.1, LRIG2, RBM28,
GATD1, CCDC27, CTD-2521M24.4, CEACAM8, SPN, A1BG, ORAI2, PLA2G2C, C17orf75, SLC36A3, RP11-229P13.2, PCBD2, COX6B2, CDHR4, FRRS1L, SPATA31C1, NLRP12, ZNF8, IL12RB1, ZNF843, ART3, ATP6V0A2, NRDE2, ZNF90P3, MTND1P10,
PANO1, IZUMO1, CCDC38, ZNF431, PSMG4, SH2D3A, ABHD1, RBM22P2, SLC60A2, TRUB2, AKR1D1, TMEM239, EXOSC6, CASP16P, DMC1, EFCAB11, WFDC8, CYB561A3, RP11-444E17.6, AC016712.1, CCL16, CIBAR1P2, AL354828.1, RP11-266I3.1, FBXO48,
MPV17L, TSPAN10, MAPKAPK5, DUSP28, IDO2, DAPK2, GPN2, DNAAF6, IARS2P1, FBXL20, RILPL1, PSMD9, C2orf81, DRAXIN, TBXA2R, SVOP, KCNJ14, PRR23C, RP11-44F14.1, DHODH, C3orf62, PCSK7, CTD-3006G17.2, ABCB9, TYW5,
DFFB, RP5-961K14.2, RP11-820K3.3, AC010287.1, DRC8, RP11-648O15.1, RP11-333E13.4, FCRL2, ZNF169, NSRP1, ANKLE2, HOATZ, TMEM68, TRMT10B, YWHAQP5, ARHGAP42P5, MDM4, LAT2, ZNF554, YIPF4, SLC25A16, NT5DC3, USHBP1, ZIM3, SAR1B,
AC009967.3, RSPH10B2, LETM2, SPRED3, ZBTB3, CABP4, SCAI, RP11-1348G14.1, RP4-701O16.5, PRXL2C, KLHL33, KCNA7, ATP1B4, TMEM266, AP5S1, FAM177A1, FAAP24, CNBD2, ESCO1, AC074019.2, ETF1P2, CEP43, VENTXP4, OR7D2, SAG,
RP11-809N15.3, PDILT, RSPH3, FBXL18, SPIRE2, PCDHA9, MDS2, ZNF620, SLC13A5, RASGRP3, GTF2IRD2, TOR1AIP2, RP11-483G21.3, INPP5B, ZNF774, BTBD18, MED28, HSCB, TNFRSF9, IBA57, UQCRHL, HMGB1P39, TSPAN31, GPR82, TRIM41,
NPAP1P3, LRRC36, ARHGAP42P4, LRTOMT, GRM6, FBXO27, NCBP3, RP3-499B10.3, RP11-266L9.1, AC005176.2, PEX26, NUP210L, TSLIG1, TCF23, SETDB2, DNAL1, COG8, SWSAP1, AL353898.1, ZNF419, THAP6, SSTR2, CLVS1, RP11-34P1.1, CD300LG
